# respiratory allergy

Organism: Rattus norvegicus
Source: Rat Genome Database disease ontology annotations
Further genes annotated only to more specific terms: 695
Evidence codes: IDA direct assay; ISO sequence orthology

An allergic disease that is located in the respiratory tract.

Genes annotated directly (40):
- Ccl11 (C-C motif chemokine ligand 11): ISO from CTD PMID:17085522
- Ccl6 (C-C motif chemokine ligand 6): ISO from CTD PMID:17085522
- Ccl9 (C-C motif chemokine ligand 9): ISO from CTD PMID:17085522
- Ccr3 (C-C motif chemokine receptor 3): ISO from CTD PMID:20022477
- Cldn4 (claudin 4): ISO from CTD PMID:30608172
- Cldn5 (claudin 5): ISO from CTD PMID:30608172
- Cxcl1 (C-X-C motif chemokine ligand 1): ISO from CTD PMID:23056391
- Cxcl3 (C-X-C motif chemokine ligand 3): ISO from CTD PMID:23056391
- Cxcl6 (C-X-C motif chemokine ligand 6): ISO PMID:18417511
- Cysltr1 (cysteinyl leukotriene receptor 1): sexual dimorphism, ISO PMID:36034974
- F2rl1 (F2R like trypsin receptor 1): ISO PMID:20186875
- Hrh1 (histamine receptor H 1): ISO from CTD PMID:12095164
- Hspa5 (heat shock protein family A (Hsp70) member 5): ISO from CTD PMID:24211530
- Il10 (interleukin 10): ISO PMID:20583974
- Il13 (interleukin 13): ISO PMID:19564030 | susceptibility, ISO PMID:18849614
- Il15 (interleukin 15): ISO from CTD PMID:18394133
- Il1a (interleukin 1 alpha): ISO PMID:12663678
- Il1b (interleukin 1 beta): ISO PMID:12663678
- Il1rl1 (interleukin 1 receptor-like 1): ISO PMID:25746970
- Il1rn (interleukin 1 receptor antagonist): ISO PMID:12663678
- Il27 (interleukin 27): ISO PMID:20817868
- Il33 (interleukin 33): treatment, ISO PMID:25424936
- Il4 (interleukin 4): ISO from CTD PMID:18394133; ISO PMID:21343358
- Il6 (interleukin 6): ISO from CTD PMID:18394133
- Mbl2 (mannose binding lectin 2): susceptibility, ISO PMID:16487239
- Mt1a (metallothionein 1a): ISO from CTD PMID:17085522
- Mt2 (metallothionein 2): ISO from CTD PMID:17085522
- Nos2 (nitric oxide synthase 2): ISO PMID:19800904 | treatment, IDA PMID:21983654
- Nos3 (nitric oxide synthase 3): ISO PMID:18086269
- Ptpn6 (protein tyrosine phosphatase, non-receptor type 6): ISO from CTD PMID:18441283
- Serpine1 (serpin family E member 1): ISO from CTD PMID:24211530
- Slc30a4 (solute carrier family 30 member 4): ISO from CTD PMID:17085522
- Slc39a1 (solute carrier family 39 member 1): ISO from CTD PMID:17085522
- Slc39a14 (solute carrier family 39 member 14): ISO from CTD PMID:17085522
- Slc39a4 (solute carrier family 39 member 4): ISO from CTD PMID:17085522
- Tlr4 (toll-like receptor 4): ISO from CTD PMID:10835634 | susceptibility, ISO PMID:21704886
- Tnf (tumor necrosis factor): ISO from CTD PMID:18394133
- Tslp (thymic stromal lymphopoietin): ISO from CTD PMID:28329851
- Upp1 (uridine phosphorylase 1): ISO from CTD PMID:24211530
- Vegfa (vascular endothelial growth factor A): ISO from CTD PMID:30608172

Identifier: DOID:0060496
Synonyms: airway allergy; airway hyper responsiveness; respiratory hypersensitivities; respiratory hypersensitivity
Parent terms: is a respiratory system disease; is a Immediate Hypersensitivity
Child terms with annotated genes: berylliosis (12); allergic bronchopulmonary aspergillosis (13); asthma (682); allergic rhinitis (132); extrinsic allergic alveolitis (34); Allergic Rhinosinusitis (1); Ige Responsiveness, Atopic (7); allergic asthma (57)
